# fcrl3

Organism: Homo sapiens
Source: Harmonizome dataset GeneRIF Biological Term Annotations
Set type: biological term
Association: gene-biological term associations from literature-supported statements describing functions of genes
Measurement: association by literature curation

Fc receptor-like 3. This gene encodes a member of the immunoglobulin receptor superfamily and is one of several Fc receptor-like glycoproteins clustered on the long arm of chromosome 1. The encoded protein contains immunoreceptor-tyrosine activation motifs and immunoreceptor-tyrosine inhibitory motifs in its cytoplasmic domain and may play a role in regulation of the immune system. Mutations in this gene have been associated with rheumatoid arthritis, autoimmune thyroid disease, and systemic lupus erythematosus. [provided by RefSeq, Jul 2008] (NCBI Entrez Gene Database, 115352)

Genes (9):
- CD40 (CD40 molecule)
- CIITA (class II major histocompatibility complex transactivator)
- FCGR2A (Fc gamma receptor IIa)
- FCGR2B (Fc gamma receptor IIb)
- FCRL3 (Fc receptor like 3)
- FCRL5 (Fc receptor like 5)
- HLA-B (major histocompatibility complex, class I, B)
- PTPN22 (protein tyrosine phosphatase non-receptor type 22)
- SLC22A4 (solute carrier family 22 member 4)
